Set: Malignant Tumor Of Cervix
Species: Homo sapiens
Database: Harmonizome dataset DisGeNET Gene-Disease Associations
Link: https://www.disgenet.org/browser/0/1/0/C0007847
Set type: disease
Association: gene-disease associations curated from genetic association studies
Measurement: genetic association by data aggregation from genome-wide association and other genetic association studies

Genes (1397):
ABCA4, ABCB1, ABCC3, ABCC4, ABCF2, ABCG2, ABL1, ACE, ACKR3, ACP3, ACTB, ACTN4, ACVR1, ADAM10, ADAM9, ADAMTS18, ADAR, ADCYAP1, ADGRE2, ADGRE5, ADM, ADO, AFAP1, AGER, AGFG1,
AGO2, AGR2, AHDC1, AHI1, AHSA1, AIF1, AIFM1, AIM2, AIMP2, AJUBA, AKAP4, AKIP1, AKNA, AKR1B10, AKR1C3, AKT1, AKT2, AKTIP, ALB, ALDH1A1, ALK, ALPI, ALPP, AMH, AMHR2,
AMOTL1, ANGPT1, ANGPT2, ANGPTL4, ANKRD40CL, ANXA1, ANXA2, ANXA6, APC, APEH, APEX1, API5, APOB, APOBEC3B, APOBEC3G, APRT, APTX, AQP1, AQP8, AR, ARAP3, ARF1, ARHGAP1, ARHGAP17, ARHGAP24,
ARHGEF7, ARID1A, ARL6IP1, ARRDC3, ASAP1, ASAP2, ASCC1, ASRGL1, ASTN1, ATAD1, ATAD2, ATF1, ATG12, ATG7, ATIC, ATM, ATN1, ATP7A, ATP8A2, ATR, ATXN1, ATXN7L3, AURKA, AXIN1, AXL,
B3GNT3, B4GALT3, BAG1, BAG3, BANF1, BAP1, BASP1, BAX, BBC3, BCAP31, BCHE, BCL10, BCL2, BCL2A1, BCL2L11, BCL2L2, BDKRB2, BDNF, BECN1, BHMT, BIRC2, BIRC3, BLACAT1, BLCAP, BMI1,
BMP7, BNIP3, BRCA1, BRCA2, BRCC3, BRD4, BRD7, BRINP1, BRIP1, BRMS1, BSG, BTG3, C1QBP, CA11, CA12, CA9, CADM1, CALCR, CALN1, CALR, CARD8, CASP12, CASP14, CASP3, CASP7,
CASP8, CAT, CAV1, CBX7, CBX8, CCAR1, CCDC3, CCDC34, CCDC54, CCK, CCL16, CCL19, CCL2, CCL22, CCN1, CCN2, CCN3, CCN4, CCNA1, CCNA2, CCNB1, CCND1, CCNI, CCR2, CCR5,
CCR6, CD163, CD24, CD274, CD276, CD28, CD34, CD36, CD38, CD40, CD44, CD46, CD47, CD53, CD55, CD68, CD80, CD82, CD83, CDC20, CDC25A, CDC25C, CDC42, CDC6, CDC7,
CDCA8, CDH1, CDH13, CDK1, CDK2, CDK4, CDK5, CDK6, CDK7, CDK9, CDKN1A, CDKN1B, CDKN2A, CDKN3, CDX1, CEACAM3, CEACAM5, CEACAM7, CEBPA, CEBPD, CELF6, CENPM, CEP131, CEP43, CEP55,
CFDP1, CFLAR, CFTR, CHEK1, CHFR, CHI3L1, CHRNA4, CHTOP, CIP2A, CISH, CKAP4, CKB, CKS2, CLDN1, CLEC10A, CLPTM1L, CLU, CMPK1, CMPK2, CNNM3, COASY, COL11A2, COMMD3-BMI1, COMT, COPS6,
COX5A, COX8A, CPE, CPOX, CREM, CRH, CRIP1, CRISP2, CRK, CRKL, CRP, CRYZ, CSAG2, CSAG3, CSF1, CSF1R, CSN2, CSRP1, CTAG1A, CTAG1B, CTCF, CTDSPL, CTHRC1, CTLA4, CTNNB1,
CTSB, CTSG, CTSL, CTSS, CXCL10, CXCL12, CXCL6, CXCL8, CXCR4, CYB5D2, CYBA, CYBB, CYP19A1, CYP1A1, CYP1B1, CYP2D6, CYP2E1, CYP4F3, DAP, DAPK1, DCAF1, DCK, DCN, DCTN6, DCUN1D1,
DDT, DDX5, DEFB103A, DEFB103B, DEFB104A, DEFB104B, DEFB4A, DEFB4B, DEK, DHCR24, DHX9, DIABLO, DICER1, DKK3, DLL4, DLX1, DNAJC8, DNLZ, DNMT1, DNMT3A, DNMT3B, DNMT3L, DPH1, DPP8, DUSP3,
DVL1, E2F1, E2F3, EBI3, ECM1, EFEMP1, EFEMP2, EFNA2, EGF, EGFR, EGR1, EGR2, EIF3F, EIF4A1, EIF4E, EIF4EBP3, EIF4G2, EIF5A2, ELF1, ELK1, ELOF1, EMC6, ENG, ENOX2, ENTPD1,
EPAS1, EPCAM, EPHA3, EPHB2, EPHB6, EPHX1, EPO, EPS8, ERAP1, ERBB2, ERBB3, ERBB4, ERCC1, ERCC4, ERO1A, ESR1, ESR2, ESRP1, ESRRA, ETS1, EXO1, EXOC1, EZH2, EZR, F2RL1,
F3, FABP4, FABP5, FANCA, FANCC, FANCD2, FANCF, FANCL, FAS, FASLG, FBP1, FBXL5, FBXW11, FBXW7, FEN1, FEZF1, FGF2, FGFR2, FGFR3, FGFR4, FHIT, FHL2, FKBP14, FLG, FLNB,
FLT1, FLT3LG, FLT4, FN1, FOLR1, FOS, FOSB, FOSL1, FOXA1, FOXA2, FOXC1, FOXC2, FOXD1, FOXF2, FOXG1, FOXL2, FOXM1, FOXO1, FOXO3, FOXP1, FOXP2, FOXP3, FOXQ1, FPR1, FRAT1,
FRK, FRZB, FSCN1, FSD1, FSD1L, FSHR, FTO, FUNDC1, FUS, FZD4, FZD7, G6PD, GABPA, GADD45A, GALNT7, GAPDH, GATA3, GATAD2B, GATC, GCNT2, GDF15, GEMIN2, GEMIN4, GFI1, GGH,
GINS2, GIPC1, GJB1, GLB1, GLI1, GLI2, GLI3, GNA12, GNAO1, GOLM1, GOLPH3L, GORASP1, GOT1, GPC3, GPER1, GPNMB, GPX2, GPX3, GRAP2, GRB7, GREM1, GRHL2, GSK3B, GSN, GSTK1,
GSTM1, GSTM3, GSTP1, GSTT1, HAVCR2, HBEGF, HCFC1, HCFC1R1, HDAC2, HDAC6, HDAC8, HGF, HGFAC, HIC1, HIF1A, HIPK1, HK2, HLA-A, HLA-B, HLA-C, HLA-DOA, HLA-DPB1, HLA-DQA1, HLA-DQB1, HLA-DQB2,
HLA-DRB1, HLA-E, HLA-G, HLTF, HMBOX1, HMGA1, HMGA2, HMGB1, HMGB2, HMGB3, HMMR, HMOX1, HNF1A, HNRNPA1, HNRNPA2B1, HOXA1, HOXA11, HOXA13, HOXA5, HOXA9, HOXB13, HOXB2, HOXB7, HOXB8, HOXC10,
HOXC6, HOXC8, HOXD9, HP, HPGD, HPGDS, HPSE, HPSE2, HRAS, HS3ST2, HSF1, HSP90AA1, HSP90B1, HSPA4, HSPA5, HSPB1, HSPB2, HSPB3, HTRA2, IAPP, ICAM3, ICMT, ID1, ID4, IDO1,
IER3, IER5, IFI27, IFITM1, IFNA1, IFNA13, IFNA17, IFNB1, IFNG, IFNL3, IGF1, IGF1R, IGF2, IGF2BP1, IGF2R, IGFBP3, IL10, IL12A, IL12B, IL16, IL17A, IL17D, IL17F, IL18, IL18R1,
IL1A, IL1B, IL1R1, IL1R2, IL1RAP, IL1RN, IL2, IL23A, IL24, IL27, IL33, IL37, IL4, IL4R, IL6, IL6R, IL7R, ING4, INO80, INPP4B, IRF1, IRF3, IRF6, ISG15, ITGA2B,
ITGA4, ITGA5, ITGA6, ITGAV, ITIH5, ITPKC, ITPR3, JAG1, JAK2, JAK3, JAM2, JAM3, JUN, JUNB, JUND, KAT2A, KAT5, KCNA1, KCNH1, KCNIP1, KCNK3, KDM2A, KDM3A, KDM4A, KDR,
KEAP1, KHDRBS1, KIF20A, KIF4A, KIN, KISS1, KL, KLC4, KLF1, KLF10, KLF13, KLF4, KLF5, KLF6, KLK1, KLK10, KLK8, KLRC4-KLRK1, KLRK1, KMT2B, KMT2D, KMT5A, KNG1, KPNB1, KRAS,
KRT13, KRT14, KRT17, KRT19, L1CAM, LAMB3, LAMP3, LAMTOR5, LAPTM4B, LARP6, LATS1, LCN2, LDHA, LDOC1, LEP, LETMD1, LGALS1, LGALS3, LGALS7, LGALS7B, LGALS9, LGMN, LGR5, LHFPL4, LHPP,
LHX8, LIF, LIG1, LILRB2, LIMD1, LIPA, LMX1A, LNPEP, LONP2, LOX, LOXL2, LPAR2, LPAR3, LRG1, LRRC8E, LTA, LTBP3, LTO1, LYN, LYPD5, LYVE1, MACC1, MAGT1, MAK16, MAL,
MAP2, MAP2K3, MAP2K4, MAP2K7, MAP3K11, MAP3K3, MAP3K5, MAP3K7, MAP4K4, MAPK1, MAPK10, MAPK14, MAPK3, MAPK6, MAPK8, MAPK8IP2, MARCHF1, MARCHF2, MARCHF7, MARCHF8, MASP1, MASP2, MBD2, MBD4, MBD5,
MBL2, MBNL1, MCL1, MCM10, MCM2, MCM4, MCM5, MCM7, MDC1, MDK, MDM2, MDM4, MECP2, MED19, MEF2D, MELK, MELTF, MEN1, MEPE, MEST, MET, METAP2, MFAP1, MFAP5, MFN2,
MGLL, MGMT, MIA, MIB1, MICA, MICB, MINDY4, MKI67, MLH1, MLXIP, MLXIPL, MMP1, MMP11, MMP13, MMP14, MMP2, MMP7, MMP9, MMUT, MNX1, MOK, MPG, MPO, MRC1, MRPL36,
MRPS30, MRTFA, MSH2, MSI1, MSI2, MSLN, MSRB3, MST1, MSX1, MSX2, MT-CO2, MTA1, MTA2, MTDH, MTHFR, MTLN, MTOR, MTPAP, MTR, MTRR, MUC1, MUC16, MUC4, MYBL2, MYC,
MYDGF, MYL5, MYLIP, MYO1B, MYOD1, MYPOP, MZF1, NACC1, NANOG, NAT2, NBN, NBPF1, NCK1, NCKIPSD, NCOA3, NCOA5, NDC80, NDNF, NDRG1, NDRG2, NDUFA13, NDUFB8, NDUFS6, NEBL, NELL1,
NES, NEUROD1, NFATC1, NFE2L2, NFKB1, NFKBIA, NHERF1, NHERF2, NKX6-1, NLRP2, NME1, NNMT, NOL4, NOL7, NOP53, NOS1, NOTCH1, NOTCH3, NPAT, NPM1, NPTX1, NQO1, NR0B1, NR0B2, NR1H2,
NR1I2, NR2C2, NR2F6, NR3C1, NR4A1, NRIP1, NRP1, NRP2, NSD2, NT5C2, NT5E, NUCLEOLIN, NUMB, NUP93, NUSAP1, NXF1, OCA2, OCLN, OGG1, OR2AG1, OSCP1, OTUD5, P2RX7, P4HA2, PA2G4,
PAK4, PAK5, PAPOLA, PARP1, PARP2, PAX1, PAX2, PAX3, PAX8, PBX3, PBXIP1, PC, PCDH10, PCNA, PDAP1, PDCD1, PDIA3, PDK1, PDLIM4, PDLIM7, PDPN, PDXP, PEBP1, PECAM1, PEG3,
PGD, PGR, PGRMC1, PHOX2A, PIAS3, PID1, PIK3CA, PIK3CB, PIK3CD, PIK3CG, PIK3R3, PIN1, PINX1, PIP5KL1, PIWIL4, PKM, PLA2G4A, PLAA, PLAAT1, PLAAT4, PLAU, PLG, PLK1, PLK2, PLOD2,
PLSCR1, PLXNB1, PMEL, PML, PNO1, PNPLA1, POLD3, POLDIP2, POLR2E, POSTN, POU2F1, POU2F3, POU3F3, POU4F1, POU5F1, POU5F1B, PPARA, PPARG, PPBP, PPIA, PPIP5K1, PPM1D, PPP1R13L, PPP1R1A, PPP1R2C,
PPP2R1B, PPP3CA, PRDM2, PRDM5, PRDX3, PRKAA1, PRKAA2, PRKAB1, PRKCD, PRKN, PRL, PRLR, PRMT5, PRMT8, PROM1, PRPF31, PRSS21, PRSS50, PRSS55, PSCA, PSEN1, PSG2, PSG5, PSMA1, PSMA7,
PSMB10, PSMB4, PSMB8, PSMB9, PSMD2, PSMD4, PSMD9, PTBP1, PTCH1, PTEN, PTGER3, PTGS1, PTGS2, PTK2, PTK2B, PTK6, PTK7, PTN, PTPA, PTPN11, PTPN13, PTPN14, PTPN6, PTPN9, PTTG1,
PTX3, PUM2, PXN, PYCARD, QKI, RAB11A, RAB14, RAB39A, RAB5A, RAC1, RACK1, RAD21, RAD51, RAD51B, RAD52, RAF1, RALA, RAP1A, RAP2B, RARB, RASA1, RASGRF1, RASSF1, RASSF2, RASSF8,
RB1, RBBP4, RBBP6, RBL1, RBM19, RBM45, RBM5, RBMS3, RBP1, RCC1, RECK, RECQL4, REG3A, RELA, REM1, REN, REV3L, REXO1, RFC4, RGCC, RHBDF1, RHBDF2, RHCG, RHOB, RIF1,
RIPK1, RIPK4, RITA1, RNASE3, RNASE4, RNASEH2A, RNASEL, RNF19A, RNF34, ROBO3, ROCK1, ROCK2, ROS1, RPAIN, RPE65, RPS12, RPS19, RPS6KA4, RPS6KB1, RRAS, RRM2, RRM2B, RRS1, RTRAF, RUBCNL,
RUNX2, RUVBL1, RXFP3, S100A1, S100A11, S100A4, S100A7, S100A9, S100B, SACK1H, SALL3, SALL4, SASH1, SATB1, SCAF11, SCGB2A2, SCN1A, SCN8A, SCO2, SDC1, SDHA, SEC14L2, SEC62, SEM1, SEMA3C,
SEMA4A, SEMA4D, SEMA5A, SEMA6A, SEPTIN9, SERPINB3, SERPINB4, SERPIND1, SERPINE1, SERPINF1, SESN2, SETD2, SF3B1, SFMBT1, SFN, SFRP1, SFRP2, SFRP4, SGK1, SH3BP1, SHARPIN, SIM1, SIRT1, SIRT2, SIRT3,
SIRT7, SIX1, SKA3, SKP2, SLC12A6, SLC12A9, SLC1A5, SLC2A1, SLC31A1, SLC39A6, SLC39A7, SLC46A2, SLC52A1, SLC52A3, SLC5A5, SLC6A6, SLC6A8, SLC9A1, SLCO6A1, SLIT2, SLN, SMAD2, SMAD3, SMAD4, SMAD7,
SMARCA4, SMC1A, SMC5, SMN1, SMN2, SMS, SMUG1, SMYD2, SNAI1, SNAI2, SNAP23, SNCB, SNCG, SOAT1, SOCS1, SOCS3, SOCS6, SOX1, SOX11, SOX14, SOX17, SOX2, SOX4, SOX9, SP1,
SPA17, SPAG5, SPAG9, SPARC, SPARCL1, SPHK1, SPINT2, SPP1, SPRY1, SPRY2, SPRY4, SPZ1, SRF, SRRM2, SRSF1, SRSF10, SRSF9, SSRP1, ST3GAL3, ST3GAL4, ST6GAL1, ST6GALNAC5, ST7L, STAT1, STAT2,
STAT3, STAT5A, STAT5B, STAT6, STC1, STC2, STIL, STIM1, STING1, STK11, STK17A, STMN1, STOM, STOML2, STS, STT3A, SUZ12, SYCP2, SYCP3, SYK, SYT1, SYTL2, SZRD1, TACC3, TACSTD2,
TAFA4, TAGLN2, TAP1, TAP2, TAPBP, TAT, TBC1D9, TBL1XR1, TBP, TBPL1, TCF3, TCF4, TCF7, TCF7L2, TCL1A, TDO2, TENT4A, TERF2, TERT, TET1, TFPI2, TFRC, TGFB1, TGFBR1, TGFBR2,
THBD, THBS1, THBS2, THBS4, THOP1, TIAM1, TICAM2, TIMELESS, TIMM8A, TIMP1, TIMP2, TIMP3, TIPARP, TIPE1, TLR2, TLR3, TLR4, TLR8, TLR9, TM7SF2, TMC6, TMC8, TMED7, TMED7-TICAM2, TMEM238L,
TMEM54, TMSB15A, TMSB15B, TNF, TNFAIP2, TNFAIP8, TNFRSF10C, TNFRSF10D, TNFRSF11A, TNFRSF1B, TNFRSF6B, TNFSF10, TNFSF14, TNFSF9, TONSL, TOP1, TP53, TP53BP1, TP53INP1, TP63, TP73, TPX2, TRAF3, TRAF6, TRAP,
TRIAP1, TRIM24, TRIM28, TRIM29, TRIM3, TRIM44, TRIM59, TRIM62, TRIO, TRIP4, TRPM7, TSC22D1, TSG101, TSLP, TTR, TUBA1B, TUFT1, TUG1, TUSC2, TWIST1, TWIST2, TXNIP, TYMP, TYMS, UBB,
UBE2B, UBE2C, UBE2E2, UBE2L6, UBE2S, UBE3A, UGCG, UHRF1, URGCP, URI1, USO1, USP22, USP7, UTF1, UVRAG, VCP, VDR, VEGFA, VEGFC, VHL, VIM, VPS51, VPS53, VTCN1, WASF2,
WDR20, WEE1, WIF1, WNK1, WNT10B, WNT11, WNT2, WNT2B, WNT4, WNT5A, WNT6, WNT7A, WWOX, XIAP, XPNPEP2, XPO1, XRCC1, XRCC2, XRCC3, XRCC5, XRCC6, YAP1, YBX1, YIPF5, YOD1,
YWHAZ, YY1, ZAR1, ZBTB33, ZBTB7A, ZEB1, ZEB2, ZFP42, ZG16B, ZHX1, ZIC2, ZMAT3, ZNF268, ZNF281, ZNF331, ZNF350, ZNF582, ZNF671, ZNF692, ZNF84, ZNRD2, ZSCAN1
